Organism: Candida parapsilosis CDC317
Source: Gene Ontology annotations
Aspect: molecular function
Evidence codes: IEA electronic annotation

Genes annotated directly (1):
- CPAR2_803900 (uncharacterized protein): enables, IEA

GO term: histone H4K16 deacetylase activity, NAD-dependent
Catalysis of the reaction: histone H4 N6-acetyl-L-lysine (position 16) + NAD+ + H2O = histone H4 L-lysine (position 16) + 2''-O-acetyl-ADP-D-ribose + nicotinamide. This reaction transfers an acetyl group attached to a lysine residue in H4K16 to NAD, producing nicotinamide.
Identifier: GO:0046970
Synonyms: NAD-dependent histone deacetylase activity (H4-K16 specific); NAD-dependent histone H4-K16 deacetylase activity; NAD-dependent histone H4K16 deacetylase activity
Parent terms: is a histone deacetylase activity, NAD-dependent; is a histone H4K deacetylase activity
